RNA polymerase inhibitor activity
Homo sapiens, Gene Ontology annotations

Binds to and stops, prevents or reduces the activity of RNA polymerase.

Identifier: GO:0140870
Parent terms: is a enzyme inhibitor activity
Aspect: molecular function
Evidence codes: IDA direct assay; TAS traceable author statement

Genes annotated directly (9):
- UVSSA (UV stimulated scaffold protein A): enables, IDA (has input RNA polymerase II, core complex; part of transcription-coupled nucleotide-excision repair) PMID:38316879
- NELFA (negative elongation factor complex member A): contributes to, IDA (part of transcription pausing by RNA polymerase II; directly positively regulates enzyme-substrate adaptor activity) PMID:10199401; IDA (part of transcription pausing by RNA polymerase II) PMID:10199401
- NELFE (negative elongation factor complex member E): contributes to, IDA (part of transcription pausing by RNA polymerase II; directly positively regulates enzyme-substrate adaptor activity) PMID:10199401; IDA (part of transcription pausing by RNA polymerase II) PMID:10199401
- SUPT4H1 (SPT4 homolog, DSIF elongation factor subunit): contributes to, IDA (part of transcription pausing by RNA polymerase II; directly positively regulates enzyme-substrate adaptor activity) PMID:9450929; IDA (part of transcription pausing by RNA polymerase II) PMID:9450929; IDA (part of transcription pausing by RNA polymerase II; directly positively regulates protein-macromolecule adaptor activity) PMID:9450929
- PPP1R15A (protein phosphatase 1 regulatory subunit 15A): enables, IDA (has input UniProtKB:P03431; part of host-mediated suppression of viral genome replication) PMID:41747053
- NELFB (negative elongation factor complex member B): contributes to, IDA (part of transcription pausing by RNA polymerase II; directly positively regulates enzyme-substrate adaptor activity) PMID:10199401; IDA (part of transcription pausing by RNA polymerase II) PMID:10199401
- SUPT5H (SPT5 homolog, DSIF elongation factor subunit): contributes to, IDA (part of transcription pausing by RNA polymerase II; directly positively regulates enzyme-substrate adaptor activity) PMID:9450929; IDA (part of transcription pausing by RNA polymerase II) PMID:9450929; IDA (part of transcription pausing by RNA polymerase II; directly positively regulates protein-macromolecule adaptor activity) PMID:9450929
- DDX21 (DExD-box helicase 21): enables, TAS (part of negative regulation of transcription by RNA polymerase I) PMID:31048766
- NELFCD (negative elongation factor complex member C/D): contributes to, IDA (part of transcription pausing by RNA polymerase II; directly positively regulates enzyme-substrate adaptor activity) PMID:10199401; IDA (part of transcription pausing by RNA polymerase II) PMID:10199401
